Organism: Homo sapiens
Source: Harmonizome dataset DisGeNET Gene-Phenotype Associations
Set type: phenotype
Association: gene-phenotype associations curated from genetic association studies
Measurement: genetic association by data aggregation from genome-wide association and other genetic association studies

Genes (75):
AGR2, APPL2, ATAD2, BAP1, BRAF, CCDC6, EIF5A, EPHA2, ERG, EWSR1, EZR, FOXO1, GLI1, HOXB13, ICAM1, IGF1R, IGF2BP1, IGF2BP3, IL4R, KLF4, KLF5, KLK3, LMNA, MMP9, MPO,
MTDH, MYC, NCAM1, NF2, NKX2-1, NOS2, NPEPPS, NRTN, NUDT5, ODC1, OSM, P2RX7, PHGDH, PIN1, PKM, PLAG1, PNPLA2, POU5F1, PRMT6, PROS1, PSAT1, PTEN, PTH1R, PTHLH, RET,
ROCK1, SATB1, SATB2, SDC1, SDCBP, SMARCA1, SPHK1, SRGN, SS18, SSX1, SSX2, SSX2B, STAT3, STK4, TCF7L1, TNFRSF11A, TP53, TTF1, USP22, VEGFA, VIPR1, XRCC5, YAP1, YWHAZ, ZEB1

Gene set: Aggressive Cancer
Link: https://www.disgenet.org/browser/0/1/0/C2945759
